Organism: Mus musculus
Source: miEAA, miRTarBase mature

microRNAs (1):
mmu-miR-24-3p

microRNA set: Rtn1
